# distal arthrogryposis type 2B2

Organism: Danio rerio
Source: Alliance of Genome Resources disease annotations
Evidence codes: IEA electronic annotation

A distal arthrogryposis type 2B that has material basis in heterozygous mutation in the TNNT3 gene on chromosome 11p15.5.

Associated genes (2):
- tnnt3a (troponin T type 3a (skeletal, fast)): implicated via orthology, IEA based on TNNT3 (Hsa)
- tnnt3b (troponin T type 3b (skeletal, fast)): implicated via orthology, IEA based on TNNT3 (Hsa)

Identifier: DOID:0111601
Synonyms: DA2B2; TNNT3-RELATED CONDITION
Parent terms: is a autosomal dominant disease; is a distal arthrogryposis type 2B
